lipoxygenase pathway
Xenopus tropicalis, Gene Ontology annotations

The chemical reactions and pathways by which an unsaturated fatty acid (such as arachidonic acid or linolenic acid) is converted to other compounds, and in which the first step is hydroperoxide formation catalyzed by lipoxygenase.

Identifier: GO:0019372
Parent terms: is a fatty acid metabolic process; is a icosanoid metabolic process
Aspect: biological process
Evidence codes: IBA biological aspect of ancestor

Genes annotated directly: involved in, IBA (6):
- alox12b (arachidonate 12-lipoxygenase, 12R type)
- alox15b (arachidonate 15-lipoxygenase, type B)
- alox5 (arachidonate 5-lipoxygenase)
- gpx4 (glutathione peroxidase 4)
- LOC100494678 (arachidonate 15-lipoxygenase B)
- LOC100496875 (hydroperoxide isomerase ALOXE3)
